Organism: Mus musculus
Source: Rat Genome Database disease ontology annotations
Evidence codes: IAGP association of genotype and phenotype; ISO sequence orthology

Genes annotated directly (6):
- Cplx1 (complexin 1): ISO from CTD
- Ctbp1 (C-terminal binding protein 1): ISO from CTD; ISO from ClinVar PMID:25741868
- Fgfrl1 (fibroblast growth factor receptor-like 1): IAGP from MouseDO; ISO from CTD; ISO from ClinVar PMID:25741868
- Letm1 (leucine zipper-EF-hand containing transmembrane protein 1): ISO from CTD PMID:14706454
- Msx1 (msh homeobox 1): ISO from CTD PMID:14630905
- Nsd2 (nuclear receptor binding SET domain protein 2): IAGP from MouseDO; ISO from ClinVar PMID:11252005; ISO from CTD PMID:24874954

Disease: Wolf-Hirschhorn syndrome
A chromosomal deletion syndrome that is characterized by distinct craniofacial features, hypotonia and intellectual disability and has material basis in a hemizygous deletion of chromosome 4p16.3.
Identifier: DOID:0050460
Synonyms: 4p deletion syndrome; 4P PARTIAL MONOSOMY SYNDROME; 4p- Syndrome; CHROMOSOME 4p16.3 DELETION SYNDROME; chromosome 4p deletion syndrome; Chromosome 4p Monosomy
Parent terms: is a chromosomal deletion syndrome; is a Multiple Abnormalities
